single-stranded DNA helicase activity
Escherichia coli K-12, Gene Ontology annotations

Catalysis of the reaction: ATP + H2O = ADP + phosphate, in the presence of single-stranded DNA; drives the unwinding of a DNA helix.

Identifier: GO:0017116
Synonyms: single-stranded DNA-dependent ATP-dependent DNA helicase activity; single-stranded DNA-dependent ATPase activity; ssDNA-dependent ATP-dependent DNA helicase activity; ssDNA-dependent ATPase activity
Parent terms: is a DNA helicase activity
Aspect: molecular function
Evidence codes: IBA biological aspect of ancestor; IDA direct assay

Genes annotated directly (4):
- rarA (replication-associated recombination protein A): enables, IBA
- recD (exodeoxyribonuclease V subunit RecD): enables, IDA PMID:9092551; IBA
- uvrD (DNA helicase II): enables, IDA PMID:25883359; IDA PMID:2942537; IDA PMID:6135974
- recQ (ATP-dependent DNA helicase RecQ): enables, IDA PMID:12805371
